Organism: Homo sapiens
Source: Harmonizome dataset DisGeNET Gene-Phenotype Associations
Set type: phenotype
Association: gene-phenotype associations curated from genetic association studies
Measurement: genetic association by data aggregation from genome-wide association and other genetic association studies

Genes (8):
BMP2 DYM GATA6 GLB1 GALNS WNT7A ZFPM2 ARSB

Gene list: Prominent Sternum
Link: https://www.disgenet.org/browser/0/1/0/C1846433
